Organism: Homo sapiens
Source: Alliance of Genome Resources disease annotations
Evidence codes: IAGP association of genotype and phenotype; IEA electronic annotation

Associated genes (5):
- CPAMD8 (C3 and PZP like alpha-2-macroglobulin domain containing 8): implicated via orthology, IEA based on cpamd8 (Dre)
- FOXE3 (forkhead box E3): implicated, IAGP PMID:11159941
- PITX3 (paired like homeodomain 3): implicated via orthology, IEA based on Pitx3 (Mmu) | implicated, IAGP PMID:18989383
- TSC1 (TSC complex subunit 1): implicated via orthology, IEA based on Tsc1 (Mmu)
- VSX1 (visual system homeobox 1): implicated, IAGP

Further genes annotated to more specific terms (7):
B3GLCT CYP1B1 PAX6 CAPRIN2 FOXC1 PXDN PITX2

Disease: anterior segment dysgenesis
An eye disease that is characterized by iris hypoplasia, an enlarged or reduced corneal diameter, corneal vascularization and opacity, posterior embryotoxon, corectopia, polycoria, an abnormal iridocorneal angle, ectopia lentis, and anterior synechiae between the iris and posterior corneal surface and is located in the anterior segment of the eye.
Identifier: DOID:0060648
Synonyms: anterior segment anomalies; anterior segment developmental anomaly; anterior segment mesenchymal dysgenesis; anterior segment ocular dysgenesis; ASMD; ASOD
Parent terms: is a monogenic disease; is a sclerocornea; is a syndrome; is a iris disease; is a Eye Abnormalities
Child terms with annotated genes: anterior segment dysgenesis 1 (1); anterior segment dysgenesis 2 (1); anterior segment dysgenesis 3 (1); anterior segment dysgenesis 4 (1); anterior segment dysgenesis 5 (4); anterior segment dysgenesis 6 (1); anterior segment dysgenesis 7 (1); anterior segment dysgenesis 8 (1)
